Ischemic stroke
Homo sapiens, DisGeNET, all sources

UMLS: C0948008
Class: Disease or Syndrome

Score 0.3 or more (4):
GLA, APP, COL3A1, ITM2B

Score 0.1 to 0.3 (122):
- F2 (coagulation factor II, thrombin)
- F5 (coagulation factor V)
- NOTCH3 (notch receptor 3)
- HDAC9 (histone deacetylase 9)
- ADAMTS13 (ADAM metallopeptidase with thrombospondin type 1 motif 13)
- CDKN2B-AS1 (CDKN2B and CDKN2A antisense cis and trans regulatory RNA 1)
- LDLR (low density lipoprotein receptor)
- ABO (ABO, alpha 1-3-N-acetylgalactosaminyltransferase and alpha 1-3-galactosyltransferase)
- ALDH2 (aldehyde dehydrogenase 2 family member)
- ACTA2 (actin alpha 2, smooth muscle)
- ZFHX3 (zinc finger homeobox 3)
- PDE3A (phosphodiesterase 3A)
- PROCR (protein C receptor)
- COL4A1 (collagen type IV alpha 1 chain)
- LOX (lysyl oxidase)
- SMAD3 (SMAD family member 3)
- ABCC1 (ATP binding cassette subfamily C member 1 (ABCC1 blood group))
- PRKG1 (protein kinase cGMP-dependent 1)
- TGFBR2 (transforming growth factor beta receptor 2)
- SLCO1B1 (solute carrier organic anion transporter family member 1B1)
- ACVRL1 (activin A receptor like type 1)
- AGT (angiotensinogen)
- AGTR1 (angiotensin II receptor type 1)
- ALOX5 (arachidonate 5-lipoxygenase)
- ALOX5AP (arachidonate 5-lipoxygenase activating protein)
- APOB (apolipoprotein B)
- APOE (apolipoprotein E)
- AVP (arginine vasopressin)
- BDNF (brain derived neurotrophic factor)
- RUNX1 (RUNX family transcription factor 1)
- CDC5L (cell division cycle 5 like)
- CDK6 (cyclin dependent kinase 6)
- CDKN1A (cyclin dependent kinase inhibitor 1A)
- CDKN2C (cyclin dependent kinase inhibitor 2C)
- CHD3 (chromodomain helicase DNA binding protein 3)
- CRP (C-reactive protein)
- CYP2C19 (cytochrome P450 family 2 subfamily C member 19)
- DAB1 (DAB adaptor protein 1)
- ACE (angiotensin I converting enzyme)
- EDN1 (endothelin 1)
- ELN (elastin)
- ENG (endoglin)
- FBN1 (fibrillin 1)
- FGB (fibrinogen beta chain)
- FOXE3 (forkhead box E3)
- IL1B (interleukin 1 beta)
- IL1RN (interleukin 1 receptor antagonist)
- IL6 (interleukin 6)
- IL10 (interleukin 10)
- ILF3 (interleukin enhancer binding factor 3)
- KCNK1 (potassium two pore domain channel subfamily K member 1)
- KCNK3 (potassium two pore domain channel subfamily K member 3)
- LPA (lipoprotein(a))
- LPL (lipoprotein lipase)
- MAT2A (methionine adenosyltransferase 2A)
- MMP9 (matrix metallopeptidase 9)
- MTHFR (methylenetetrahydrofolate reductase)
- MYH11 (myosin heavy chain 11)
- MYLK (myosin light chain kinase)
- NINJ2 (ninjurin 2)
- NOS3 (nitric oxide synthase 3)
- SERPINE1 (serpin family E member 1)
- PCDH7 (protocadherin 7)
- PCYT1A (phosphate cytidylyltransferase 1A, choline)
- PDE4D (phosphodiesterase 4D)
- PIK3CA (phosphatidylinositol-4,5-bisphosphate 3-kinase catalytic subunit alpha)
- PIK3CB (phosphatidylinositol-4,5-bisphosphate 3-kinase catalytic subunit beta)
- PIK3CD (phosphatidylinositol-4,5-bisphosphate 3-kinase catalytic subunit delta)
- PIK3CG (phosphatidylinositol-4,5-bisphosphate 3-kinase catalytic subunit gamma)
- PLAT (plasminogen activator, tissue type)
- PLG (plasminogen)
- PON1 (paraoxonase 1)
- PPARG (peroxisome proliferator activated receptor gamma)
- PROC (protein C, inactivator of coagulation factors Va and VIIIa)
- PTGS2 (prostaglandin-endoperoxide synthase 2)
- PTPRD (protein tyrosine phosphatase receptor type D)
- PTPRG (protein tyrosine phosphatase receptor type G)
- ATXN2 (ataxin 2)
- SMARCA4 (SWI/SNF related BAF chromatin remodeling complex subunit ATPase 4)
- SON (SON DNA and RNA binding protein)
- STAT3 (signal transducer and activator of transcription 3)
- TGFB2 (transforming growth factor beta 2)
- TGFB3 (transforming growth factor beta 3)
- TGFBR1 (transforming growth factor beta receptor 1)
- TLR4 (toll like receptor 4)
- TNF (tumor necrosis factor)
- VEGFA (vascular endothelial growth factor A)
- VWF (von Willebrand factor)
- MFAP5 (microfibril associated protein 5)
- ALDH1A2 (aldehyde dehydrogenase 1 family member A2)
- COX7A2L (cytochrome c oxidase subunit 7A2 like)
- ADIPOQ (adiponectin, C1Q and collagen domain containing)
- PLAA (phospholipase A2 activating protein)
- SH2B3 (SH2B adaptor protein 3)
- PATJ (PATJ crumbs cell polarity complex component)
- PRPF8 (pre-mRNA processing factor 8)
- FAF1 (Fas associated factor 1)
- PMF1 (polyamine modulated factor 1)
- LRCH1 (leucine rich repeats and calponin homology domain containing 1)
- TSPAN15 (tetraspanin 15)
- CASZ1 (castor zinc finger 1)
- KIF26B (kinesin family member 26B)
- SLC44A2 (solute carrier family 44 member 2 (CTL2 blood group))
- NTN4 (netrin 4)
- FUNDC2 (FUN14 domain containing 2)
- SLC2A10 (solute carrier family 2 member 10)
- QRICH2 (glutamine rich 2)
- HPS4 (HPS4 biogenesis of lysosomal organelles complex 3 subunit 2)
- NLRP3 (NLR family pyrin domain containing 3)
- APOA5 (apolipoprotein A5)
- AGBL1 (AGBL carboxypeptidase 1)
- NAALADL2 (N-acetylated alpha-linked acidic dipeptidase like 2)
- PCSK9 (proprotein convertase subtilisin/kexin type 9)
- SLC26A11 (solute carrier family 26 member 11)
- F11-AS1 (F11 antisense RNA 1)
- TSPAN33 (tetraspanin 33)
- C10orf143 (chromosome 10 open reading frame 143)
- MIR146A (microRNA 146a)
- C20orf181 (chromosome 20 putative open reading frame 181)
- PMF1-BGLAP (PMF1-BGLAP readthrough)
- CERNA3 (competing endogenous lncRNA 3 for miR-645)
- DINOL (damage induced long noncoding RNA)

Score below 0.1, mostly text-mined (1033):
EPO, HMGB1, MMP3, SELP, PLA2G7, CYP4F2, MIR499A, AQP4, IGF1, CXCL8, IL17A, LTA, NFE2L2, P2RY12, EPHX2, ESR1, FGFR1, GABPA, HIF1A, IL1A, OLR1, CCL2, CXCL12, SELE, MMRN1,
MIR126, MIR145, AGER, CASP3, CDKN2A, CETP, CYP11B2, ICAM1, IL18, ITGA2, JAK2, TNFRSF11B, PTGS1, TGFB1, PPIG, SIRT1, TREM2, MIR223, ABCA1, BRCA1, CPB2, MTOR, GPX3, IL4, LGALS3,
MMP1, MMP2, NGF, ABCB1, PRKCH, MAPK3, THBD, TP53, APLN, KALRN, KL, SIGMAR1, GP6, RETN, PARP1, ALOX15, ANGPT1, APOC3, SERPINC1, CAV1, CBS, CD40, CDKN2B, COL4A2, COX8A,
CSF3, CST3, CYP4A11, ENO2, F3, FABP4, NRG1, HMOX1, HSPA4, IFNB1, ITGA2B, ITGB3, KLK1, KNG1, LCN2, LEP, MMP12, MPO, MT-CO2, NEFL, NOS2, NPY, PON2, PPARA, MAPK1,
REN, SPP1, TRAF6, UCP2, GDF15, HDAC6, SIRT3, CHDH, VKORC1, IL33, MALAT1, MIR122, MIR143, MIR149, MTCO2P12, SERPINA3, APOA1, BCL2, BSG, CAD, CD40LG, CDK5, CX3CR1, CYBA, CYP2C9,
CYP2J2, DPP4, EDNRB, F2R, F11, F13A1, FGA, GRIN2A, GSK3B, HFE, HLA-DRB1, IL6R, IL13, LGALS1, LGALS2, LIF, LTC4S, MAP3K5, MIF, MMP8, MMP10, MT-CO1, NOS1, P2RY1, PTX3,
S100B, ACSM3, CCL11, SELPLG, SLC1A2, SLC25A1, XBP1, XRCC1, TP63, SOCS1, NTN1, ROCK2, PTGES, CELSR1, ARHGEF10, DNM1L, TRIB1, KLF2, ADAMTS7, SIRT2, POLDIP2, ANGPTL4, TNFRSF12A, RNLS, MEG3,
SELENOS, SNHG12, KCNK17, MIR130A, MIR137, MIR155, MIR19A, MIR21, MIR210, MIR30A, CCR2, ACHE, ADD1, ADM, ADRA2B, ADRB2, AGTR2, APLNR, AHSG, ALB, ALOX12, APOH, AQP9, AR, ARG1,
ARSA, ATM, BCL2A1, TSPO, CACNA1A, CD14, CD69, CDC42, CHI3L1, CPOX, CRK, MAPK14, CTLA4, CYP1A1, CYP2B6, CYP2C8, CYP3A4, CYP3A5, NQO1, ECE1, EDNRA, EGR1, EPHA4, EPHB2, ESR2,
EZH2, F12, FCGR2A, FGFR4, FGG, GCG, GFAP, GJA4, GLP1R, GPER1, GRIA2, GRIN1, NR3C1, CXCL2, HABP2, HDAC2, CFH, HGF, HSPA1A, HSPA1B, HSPB1, HSPB2, IFNG, IL9, IL15,
IMPA2, IRF4, JUN, KCNJ13, KCNQ1, FADS1, LLGL2, LTA4H, MIP, MMP7, MTR, MTRR, NUBP1, NGFR, NOTCH1, NPPA, NPR3, NTF3, PDE4A, SERPINF1, PIN1, PLA2G1B, PLA2G2A, PLAU, SERPINF2,
PPARD, PPID, MAPK8, PROS1, PSMA6, PTEN, PTGIS, RAC1, MOK, RBP4, RELA, SGK1, SLC5A2, SLC9A1, SLC12A2, SST, STC1, SULT1E1, SYK, TBXAS1, HNF1A, TGFA, TIMP2, TLR2, TNFSF4,
TXN, VCAM1, TRPV1, CXCR4, AIMP2, NR4A3, PLA2G6, ULK1, BECN1, RIPK1, TNFSF12, HSPB3, SLC33A1, COX5A, GRAP2, ABCG2, GSTO1, AIM2, EIF2AK3, CARTPT, ABCG1, SEMA3E, MAFB, PPIF, NAMPT,
AHSA1, SLC17A3, HPSE, RUVBL2, DKK1, RCOR1, SNHG1, POU2F3, RNF19A, IL37, ANGPTL3, DUOX2, CKLF, CLEC1B, SIRT6, DUOX1, TUG1, MARCHF1, ACKR3, NGB, CXCL16, ACE2, HPSE2, GAS5, RTN4R,
NEIL1, PDGFD, COASY, COL18A1, TSLP, MCU, TIMD4, HSPA12B, RBM45, MLKL, MIR106B, MIR107, MIR125A, MIR132, MIR134, MIR150, MIR15A, MIR181C, MIR27B, MIR29B1, MIR29B2, MIR17HG, TNFSF12-TNFSF13, MIR335, MIR494,
MIR874, OCLN, MIR499B, PGR-AS1, LOC102724560, A2M, ABCA4, ACACA, ACP5, ACTB, ACTG1, ACTG2, ACYP2, ADCYAP1, ADRA1A, ADRA2A, ADRA2C, ADRB1, ABCD1, ABCD2, ANGPT2, ANK1, ANPEP, ANXA1, AOC2,
BIRC5, APOD, AQP1, ABCC6, AREG, ARRB2, ATF3, ATF4, B2M, BARD1, CEACAM1, BHMT, BNIP3L, BRCA2, BRS3, BTF3P11, SERPING1, C5, VPS51, CACNA1C, CALM1, CALR, CALU, CASP1, CASP7,
CASP8, CAT, CD28, CD34, CD36, CD74, CDH13, CDKN3, CHIT1, CHRNA4, CIRBP, CCR5, COMT, CRHR1, CRMP1, CRYZ, CSF2, NKX2-5, CTNNB1, CYP2B7P, CYP2D6, CYP2E1, CYP24A1, DECR1, DEFB1,
DEFB4A, DLD, DLG2, DVL1, EDN2, EDN3, EEF1A1, EFNB2, CELSR2, EGR2, EGR4, ELK1, EPAS1, ERCC4, ETS1, ETV3, F7, F8, F9, FBLN1, FCGR3A, FCGR3B, FCN1, FGF1, FGF2,
FGF13, VEGFD, FOXF2, FOXO3, FLG, FMO3, FOLH1, FOS, G6PD, GALNT2, GAP43, GATA1, GATA3, GCH1, GCKR, GEM, GGCX, GHRH, GJA1, GCLC, GLI2, GNAS, GNB3, GOT2, GPI,
GPR37, GPR42, GPT, GPX1, GRN, GRIK2, GRIN2B, GRIN2C, GRINA, GRM1, GRM2, CXCL1, GSTM1, GSTT1, HADHA, HCRT, HDLBP, HK2, HLA-B, HLA-C, HLA-DQB1, HLA-G, NR4A1, HP, HES1,
HSPG2, HTR1A, HTR2A, ID2, IFIT3, IGF1R, IGFBP3, IKBKB, IL2, IL4R, IL5, IL7R, IL10RA, IL10RB, IL16, TNFRSF9, INSRR, IRAK1, IRS1, ITGB2, JAK3, JUNB, KDR, KIR2DS1, KIR3DL1,
KIR3DL2, KRT18, LAD1, LAMA5, LAMC2, LAMP2, RPSA, LCP1, LEPR, LGALS9, LIG4, LIMK1, LOXL1, LRP1, LRP6, MAPT, MBL2, MDK, MDM2, CIITA, NR3C2, MOG, MRC1, MSD, MSR1,
MTAP, MT-CYB, MUSK, MMUT, MVK, NDUFC2, NFKB1, GNE, NNMT, NPC1, NPPB, NTF4, OATP1, OGG1, OPRK1, OPRM1, P2RX4, P2RX7, P2RY2, PAEP, SERPINB2, PAPPA, PC, SERPINA5, PCSK1,
PDGFRB, PECAM1, SERPINE2, SERPINI1, PIK3R1, PITX2, PKM, PLIN1, PLP1, PNN, POR, POU2F1, PPBP, PPIA, PRH1, PRH2, PRKAR1A, PRKCA, PRKCD, PRKD1, MASP1, PSMB9, PTGDR, PTGER2, PTGIR,
PTHLH, PTMA, PTMAP4, RAPSN, RARRES2, RENBP, RGS7, RNASE3, RPS20, RTN1, SORT1, S100A9, S100A11, SAA1, SAA2, TSPAN31, CCL5, CCL19, CCL23, CX3CL1, SDC1, SELL, MAP2K4, ITSN1, SHC1,
SHH, SHMT1, SLC6A4, SLC6A11, SLC6A13, SLC12A3, SLC19A1, SLC20A2, SLCO1A2, SMN1, SMN2, SNCA, SNRNP70, SOD2, SOD3, SOX2, SREBF2, SRF, SSTR4, STAR, STAT4, STAT5A, STAT5B, STIM1, ABCC8,
SYT1, TAC1, ADAM17, ZEB1, TCN2, TEK, TERC, TERT, TFDP1, TFPI, TGM2, THBS1, TIMP1, TLR3, TLR5, TM7SF2, CLDN5, TNFAIP3, TNFRSF1A, TNNI3, TRC-GCA24-1, TRAF3, TRH, TRPC6, TRPM2,
TRPS1, TTR, UBE2L3, UCHL1, UGCG, UGT2B4, UMOD, USF1, UTRN, VASP, VDR, VEGFB, VIP, VSNL1, VTN, WRN, ZNF208, MANF, REEP5, TFPI2, ARHGEF5, AKAP1, BRAP, KLF11, GPR65,
APOL1, PIAS1, DENR, MADD, TNFSF11, PLPP3, PDE5A, TNKS, ABCC3, TNFSF14, TNFSF10, TNFRSF11A, IL18RAP, IL18R1, NR1I2, SQSTM1, USP14, LPAR2, IL33R, XPR1, NOG, MSC, ASIC3, CD163, ZFYVE9,
FADS2, HOMER2, HOMER1, FHL5, ADAMTS4, ADAMTS3, GTPBP1, SNCAIP, PDE4DIP, HDAC4, XYLB, SLC23A2, CCS, NR1H3, EDIL3, EBI3, IRF9, ATG7, AGR2, GNLY, SORBS1, CAMKK2, CXCR6, MASP2, TRAF3IP2,
NES, PLK2, ALDH1L1, LILRB1, RNPS1, FASTK, PDIA5, STIP1, COPS5, RIPK3, DUSP14, CAPN10, TREX1, PARK7, VSIG4, ACOT7, MGLL, MRAS, VASH1, NTNG1, CARD8, ATF6, FAIM2, MCF2L2, TBC1D9,
MLC1, ARC, CLEC16A, CRTC1, NCS1, TRS-AGA2-3, SPIDR, MMD, MAPK8IP2, PADI4, SMUG1, DAPK2, PLA2G15, BCL2L13, PANX1, PRDX5, HECTD1, TSLIG3A, SLC17A5, HAVCR1, NAAA, IL17B, STK39, HTRA2, REM1,
SETD2, UBQLN1, NOP53, NOX4, IL20, AK3, PDE11A, FOXP3, GAL, MLXIPL, RMDN1, IRAK4, MZB1, TLR7, TLR8, SPTBN5, MS4A4A, ZC3HC1, RTEL1, STK26, ASIC5, NANS, TOMM7, DLL4, EGLN1,
UGT1A1, ROPN1, TRPM7, RASIP1, TMEM132A, ANO1, RMDN3, IMPACT, KIF16B, SYBU, VPS35, RNF130, ACSS2, APOM, LRRC8A, MMP26, SPHK2, ANKS1B, PDXP, RTN4, MRS2, NDRG3, NDRG2, NLN, TAOK1,
SEMA6A, RNF213, PRX, HAMP, NLRC4, IL21, TRPV4, PROK2, SRR, NEUROG2, CRLF2, MOAP1, ABCG8, GORASP1, SMURF2, NMNAT1, MARCHF7, AGXT2, PINK1, ACD, NBEAL1, MARCKSL1, WNK1, WNK3, CYP4F12,
MUL1, ADIPOR2, TIPE2, DHX40, EHMT1, MAP9, ERMP1, WLS, NAA25, ZC3H12A, FLAD1, KCNIP4, RNF146, QTRT1, PLVAP, BCO2, TSPAN10, MINDY4, NTNG2, KDM2B, ACCS, PSRC1, IL17RC, ORAI1, DOCK7,
OTULIN, METTL18, SPECC1, DNER, MUC16, TRIM9, LRG1, CYP2R1, ACOT4, CEP20, TAF8, UBR3, DEFB104A, TRPM6, SRXN1, TTC7B, CILP2, HJV, ARL6IP6, RMDN2, IRX2-DT, RMST, HSPA12A, IS1, COPD,
NPAS4, H19, SNHG15, XKR6, MMAB, SERPINA9, FFAR4, C1QTNF9, ACTBL2, MAGEB5, PEAR1, C11orf96, TSPYL6, LINC01194, CIMT, MIRLET7B, MIRLET7E, MIRLET7I, MIR106A, MIR125B2, MIR129-2, MIR130B, MIR140, MIR144, MIR152,
MIR17, MIR185, MIR192, MIR195, MIR199B, MIR200C, MIR206, MIR212, MIR216A, MIR219A1, MIR22, MIR221, MIR30D, MIR31, MIR34A, MIR93, MIAT, POTEKP, ZFAS1, MIR326, PLF, MIR422A, MIR424, DEFB104B, MIR449A,
MIR363, MIR451A, MIR410, MIR497, MIR503, POTEM, SNHG6, MIR544A, MIR487B, SCARNA6, MIR532, MIR605, MIR608, MIR618, MIR638, ZGLP1, MIR298, MIR922, KIR2DS2, DEFB4B, MIR1306, MIR1203, MIR664A, HOTTIP, MIR4437,
MIR4669, MIR4656, PTCSC3, EMSLR, LOC101929707, ERICD, LOC110673971, H3P7
